Transcription factor: ZFP92 (ZFP92 zinc finger protein)
Species: Homo sapiens
Database: ChEA3 tissue library, hematopoietic
Content: genes co-expressed with the factor in samples of this tissue

Co-expressed genes (300):
SUSD1, RP5-935K16.2, RP11-1O2.2, RP11-565P22.6, KRABD2, CTD-2299I21.1, DCP2, CTC-471F3.5, DLK1, RP11-849F2.7, DDX1, IFNW1, EVI2A, C12orf43, PTPN5, GNAT1, KCNK12, BAG4, KEAP1, PIGL, RP11-345J4.3, MRPS31P4, OR2D2, NBDY, MPRIPP1,
SCO1, RP11-404P21.9, PHACTR3, PRELID2, C1orf146, OFD1P12Y, RGS1, MDGA2, CSTL1, RPL23AP43, FSCN3, PRDM16, RP1-296G17.3, AP003068.18, GOLGA1, NPRL2, PGAP3, RPS26P4, LKAAEAR1, DSC3, CDRT4, ABCC6, CDH8, ATP6V1A, RP11-77H9.1,
IHO1, SLC12A2, SIK1, GNPTG, RASA4B, CACNB4, BBS9, XKR4, MACROD2, HEXD, CTD-2311M21.2, DMKN, SLC13A4, NKAIN2, SLC25A42, RP5-1073F15.1, BBS5, SLCO3A1, MGC2752, HSPA4L, ARHGEF40, ACSM6, METTL21EP, MOGAT3, PLEKHA5,
DMD, SLC17A7, TBC1D3P5, CTD-2349B8.1, KLF2P4, CCDC157, HERC2P5, SH2D3A, LA16C-60G3.6, RP11-618M23.1, TRAJ8, SYP, AC007325.1, RP11-347C12.3, TIMM8BP1, HLCS, TRIM39-RPP21, DSG3, AC013474.4, PCDHGA8, OFD1P10Y, MED15P1, FOXN3, KCNK3, GALR1,
RP11-317B17.4, RP11-864N7.1, MARCHF9, HERC2P8, AC073333.1, BPI, CMB9-22P13.1, CENATAC, CSGALNACT2, FABP7, BCLAF1P2, NANOG, ZNF584, CKS1BP3, B4GALT5, ACER1, HYPK, FCAR, EVA1C, ANKRD20A5P, ABCA13, IFT22, TRIM39, CFAP92, KIAA1958,
TIPE3, ZNF578, YPEL5P1, UBE4B, PNPLA1, WDR62, C2CD4A, MRPS34, AL360294.1, GRAMD1C, NEUROG2, MOBP, BOLA2, SLC35E1, EXOC3L4, CCL16, SPMIP5, APBB2, CDKL5, DOCK6, PMCHL1, TRMT10B, NPM2, DOC2B, CDKAL1,
MTND5P25, BST1, BOLA2B, ADGRG3, MEIOC, TLCD2, AACS, RP11-248C1.3, ASB18, DEFA4, FAAP24, TEKTL1, TPTE2P3, ZNF793, SULT1C4, GLRX3P2, FRG2B, TMEM52B, PHYHD1, HES2, EQTN, MYO1A, GNGT1, RP5-1009N12.1, FUT1,
ZNF264, ZFP14, TTLL5, CYSTM1, LL22NC03-102D1.16, NLRP11, TMEM126A, STKLD1, SPRED2, SAPCD2P3, PCDHB9, KCNA4, CYP4F3, ADRB3, SULT2A1, RP11-307A17.2, GHRH, TERB1, RP13-104F24.3, SSX5, KLF8, KCNH6, OR56A5, CORO2A, SCN2B,
AC073657.1, NIM1K, A2ML1, AC092933.4, PDE4D, FBXO48, ARG1, OTUD6A, ZNF611, FAM149A, AC009967.3, S100P, NPFFR1, SSTR2, KATNBL1, RPGRIP1, RNF207, FKBP14, NPHP1, FAM222B, MIMS2, RP11-310N16.1, ACTR3C, CHCHD2P1, RP11-386D6.3,
UBN2, C2orf80, PRR19, CYP4F11, ADCY4, MPLKIP, WNT9B, CNTNAP3, B3GNT6, OR4A12P, RP11-208P4.1, RPS15AP27, TMEM40, ACTR3B, CTC-281F24.3, IZUMO1, GRHL2, DEFA1, SCN3B, IFT81, CIMIP5, TMEM232, TNFRSF10A, CA6, FBXO27,
KCNE1, ALDH1L1, EPN2, SAMD4A, ASGR2, GET4, ZNF33A, RP11-124D2.7, RP11-209M4.1, ZNF707, AC010412.1, AC022405.1, IRX1P1, ABAT, GJC1, HCG4P11, RP11-365F18.3, MYH7B, RPS3AP50, CLNK, DENND1B, CTD-3051L14.14, CHST6, RBMY2HP, RP11-66C24.1,
RPS27P12, RP3-344J20.1, SIM2, PRSS41, MSTN, AP000351.13, AC004158.1, E2F6, RP11-630H24.4, TSPY12P, VSTM2A, RP11-419L9.1, DNAL1, RP11-536C10.20, OR8X1P, RP11-665E10.5, PNLIPRP1, RP11-10F11.3, HAMP, WASF5P, MTA3, AGMAT, RP11-756P10.1, PPP2R2DP1, AC005351.1
